Organism: Homo sapiens
Source: Enrichr library Elsevier Pathway Collection
Set type: genes taking part in a curated pathway
Resource: http://www.transgene.ru/disease-pathways/

Genes (24):
- CACNA1C (calcium voltage-gated channel subunit alpha1 C)
- CACNA1E (calcium voltage-gated channel subunit alpha1 E)
- CAMK2A (calcium/calmodulin dependent protein kinase II alpha)
- CHRM1 (cholinergic receptor muscarinic 1)
- CHRM2 (cholinergic receptor muscarinic 2)
- CHRM3 (cholinergic receptor muscarinic 3)
- CHRM5 (cholinergic receptor muscarinic 5)
- GNA11 (G protein subunit alpha 11)
- GNAI2 (G protein subunit alpha i2)
- GNAQ (G protein subunit alpha q)
- ITPR1 (inositol 1,4,5-trisphosphate receptor type 1)
- KCNC1 (potassium voltage-gated channel subfamily C member 1)
- KCNH2 (potassium voltage-gated channel subfamily H member 2)
- KCNJ1 (potassium inwardly rectifying channel subfamily J member 1)
- KCNJ11 (potassium inwardly rectifying channel subfamily J member 11)
- KCNJ2 (potassium inwardly rectifying channel subfamily J member 2)
- KCNJ3 (potassium inwardly rectifying channel subfamily J member 3)
- KCNJ4 (potassium inwardly rectifying channel subfamily J member 4)
- KCNJ5 (potassium inwardly rectifying channel subfamily J member 5)
- KCNK3 (potassium two pore domain channel subfamily K member 3)
- KCNK9 (potassium two pore domain channel subfamily K member 9)
- PDPK1 (3-phosphoinositide dependent protein kinase 1)
- PLCB1 (phospholipase C beta 1)
- TRPV1 (transient receptor potential cation channel subfamily V member 1)

Set: CHRM1/2/3/5 -> Ion Channels
